Organism: Homo sapiens
Source: ChEA3, ReMap ChIP-seq library
Content: genes near the strongest ChIP-seq peaks of the factor, merged over experiments

Putative targets (1454):
MEF2C-AS2 MIR9-2 HOXD11 HOXD12 HOXD10 MIR9-2HG HOXD13 HOXD9 HOXD8 TFAP2A-AS1 HOXD3 ID1 HOXD-AS2 EVX2 MIR3193 ZIC4 HOXA3 HOXA7 HOXA6 RNU6-384P ZIC1 HOXA10-AS HOXA5 MIR196B MIR10B
HOXA9 HOXD4 TFAP2A HOXA10 CBX8 MLLT10 HOXA11-AS HOXA11 SKIDA1 HOXA4 MIR1469 ZIC4-AS1 HOXA-AS3 HOXB6 HOXB3 HOXB8 GBX2 NR2F1-AS1 HOXB5 SP8 SOX2 SIX3-AS1 SIX3 ZIC2 LINC01833
NR2F1 HM13-AS1 MIR1915HG ZIC5 NR2F2-AS1 MIR1915 POU3F3 PHF23 GABARAP HOXB4 MIR10A HOTTIP NR2F2 PANTR1 PTCH1 DVL2 HOXB9 HOXA13 LINC01977 ZIC3 LINC01159 TBX3 HOXA-AS2 UPK2 HOXB-AS3
MIDN HOXB-AS2 BCL9L ELP5 PAUPAR MIR4492 HOXB-AS4 PAX6 CTDNEP1 ATP5F1D HOXB2 LINC00466 HOXB-AS1 CIRBP FOXD3 PANCR PAX3 CCDC140 HOXC4 PAX2 LINC00261 ZNF628 ZNF213 FLAD1 FOXD3-AS1
CBARP MIR6883 KDM6B LENEP MIR6737 FOXB1 HOXC8 LMNA ZNF213-AS1 HOXC-AS2 HOXC9 HOXA2 MEX3A HOXC-AS1 PER1 CREB3L4 LHX2 TNFRSF12A MIR324 ZBTB7B DLX6 CLDN6 RN7SL473P SLC39A1 HAGLROS
MIR196A2 CLYBL-AS2 CRTC2 ISOC2 MIR196A1 CLDN9 RN7SL688P FOXA2 HOXC6 HES7 RN7SL600P CDX2 TMEM88 THOC6 MIR6068 HCFC1R1 HOXB7 PAX7 DLG4 DLX6-AS1 HOXC-AS3 HOXC10 FBXL19 FBXL19-AS1 MIR9-3
ZNF205 LINC01962 TNRC18 HOXB1 JUNB MIR4258 ALOXE3 HOXC5 MARCHF9 NAT14 LINC00543 CDK4 CYB5D1 IER2 STX10 CKS1B KRTCAP2 TRIM46 LHPP RTN2 SHC1 ACADVL MIR615 ERF MIR5684
TRIM7 GSK3A ZNF580 H4C5 ZNF581 NKX1-2 PITX2 CIRBP-AS1 VAMP2 MIR301B ZNF784 ADAMTSL4-AS1 CCDC106 PPM1N MIR130B CBX2 H2BC7 H2AC7 MUC1 CLDN7 MIR92B H3C4 BAHCC1 HAND2-AS1 H2BC8
H2AC8 OTX1 HOTAIR OSTM1 NR2E1 SDF2L1 PRDX2 MIR4740 DLX2 DLX2-DT HOXC11 EN1 PPP1R13L POLR1G NOXO1 GFER CCDC9 VASP BCL11A MIR4257 CIC SSC5D PSD TLCD1 MEIS2
NEK8 HOXA1 FBXL16 JTB MCL1 BCOR FBXL15 UNCX LINC00554 DBP HOTAIRM1 H3C6 SYNGR3 C12orf57 BBC3 RNU7-1 RNU6-416P SNORD4B SMAD7 WDR24 SNORD42A METRN ERCC1 MIR9-3HG HAND2
JARID2 ZNF532 ZNF865 JARID2-AS1 SNORD4A OTX2 OTX2-AS1 COXFA4L2 CYP27B1 TRIM28 CBX4 RN7SL525P TCF7L2 FOXP4-AS1 ADAMTSL4 CRABP2 ZCCHC3 ZBTB45 H4C4 CENPB CDC25B ZEB2-AS1 FAM174C FIZ1 RNASEH2A
ICMT-DT SNORD42B ICMT HEXIM1 FOXP4 PTPN6 ZNF524 SP9 NR6A1 AGAP2 DDA1 GRIN3B FBRS ANTKMT CUEDC2 DLX5 TMEM259 CASC15 RNU6-2 SPEF1 ABHD8 MRPL24 ALDH16A1 JMJD8 PIH1D1
CCND1 MIR5689HG RNU6-1 WNT10B RPL23A ATN1 POU3F2 EEF1AKMT3 DNMT3B KLF16 RAB25 SNORD118 HES3 CA11 MIR6807 AP4M1 ZSCAN10 TBL3 MCM7 HM13 RNU6-940P ISG20L2 NACC1 TMEM107 CHMP2A
CNN2 METTL25B TLE3 WNT1 RAB34 TRMT1 NFE2L1 BICDL2 MIR2277 ABHD17A LINC00518 ACTB METTL1 SLC17A7 SLC2A4 FLT3LG FOSB CRACR2B HSP90AB1 STUB1 GIT1 DENND4B SOX1 TBX5 C20orf96
TBX5-AS1 FOXH1 RPL13A SHMT2 BARHL2 TRIP6 PPP1R35 ZNF608 SELENOV BORCS6 CD151 UBE2M MZF1-AS1 MIR6875 PPP1R16A MIR3188 SNORD32A TRIM41 ATP5F1EP2 JUND MIR4638 SNORD33 ANKRD13B SNORD34 SNORD35A
FOXO1 LINC01956 TMEM198 LINC01775 CHPF HAGHL CCDC78 TUT1 CNPY4 VGF TAF6 DLX1 EXOC7 MIR6088 MIR3190 RHBDL1 PNPLA2 YBX2 TTC31 CCDC142 DLL3 COPZ2 GREP1 MIR106B KIFC2
CITED2 MIR93 EPHB3 RPS11 MIR152 ZFTRAF1 RHOF MIR25 TPGS1 MIR146B JADE2 EIF5A ZEB2 FOXD1-AS1 LINC01089 U2AF2 TSPAN31 PRR14 IRF2BP1 SETD1B ORAI3 GATA3-AS1 GATA3 SHISA7 H1-3
GPR137 HEXIM2 URM1 SEMA3B-AS1 EEF1G RNF151 SNORD35B SEMA3B H3C2 TRAF4 SLC12A9-AS1 LAMTOR2 ARID3A FOXD1 ARF3 MALAT1 EN2 H2AC4 HMX2 MTA2 SOX12 PCGF1 SKOR1 TLX2 LBX2-AS1
OLFML2A MIR5787 RPL18 LBX2 HMGN4 MEIS1-AS2 ID3 MRPL53 SATB2-AS1 SPHK2 ANO8 ZCWPW1 GTPBP3 GADD45B ESYT1 ZC3H10 PYGO2 MEPCE MIR219A2 KISS1R POU3F1 MADCAM1 ASIC4 TRAPPC3 EFNA3
SNORA78 POLR2L RHOT2 MAP7D1 COPS6 TSPAN4 PRCC H3C11 GLI2 UBQLN4 SNHG9 ADM H4C13 RPS2 ZNF503 RPL41 LINC01730 SNORA52 LIN28A MIR150 SPACDR AMPD3 NEUROD2 LINC01305 MIR3132
CCDC116 PIDD1 H4C2 SOCS3 RPLP2 GNAI2 BMP4 MIR4653 TRIM71 BAD ZNF503-AS2 ZFP36L1 GEMIN7 MARK4 MIR6872 LINC01385 SRRT HOXD1 ENO2 TFAP4 ABCA7 BEST2 GPR19 MIR7704 FOS
NOL3 WDR18 GPS2 PLCD3 MATCAP1 PLK3 HAGLR GID8 DIDO1 MEIS1-AS3 ADISSP MEIS1 PRRC2B ZNF296 HMX3 PRR19 MXI1 MOGS MIR302B CFL1 MIR302C MBLAC1 PPIL2 MIR302A SNORA64
H1-5 ZNF436-AS1 MIR6747 MIR302D MIR367 RPL22 LMNB2 ZNF436 NES MRPL34 MIR661 CTF1 WBP1 H2BC3 TNNI3 ACBD4 UQCC3 EFEMP2 NAT16 MIR4647 FIBP LBHD1 COMMD7 H3C3 SNORA57
CSKMT THTPA SNORA10 ZFHX2 C11orf98 SLC29A1 LYL1 H4C6 HSPB1 RN7SL461P HES1 RN7SL541P ROM1 INO80B-WBP1 INO80B SETD1A PKMYT1 MUS81 PAFAH1B3 R3HDM4 CTSW GP1BB BUB3 MAD2L2 SWSAP1
CCDC85B NR2F6 FCGRT UBXN1 DRAXIN TMEM59L RNU6-1204P EML3 OTP SCAMP4 DYNLT4 CRLF1 KCNK4 ZNF775 HOXC12 ADAT3 PLCB3 TFAP2C SLC17A9 SFTA3 SPRED2 CATSPERZ OLIG3 TM9SF1 MIR4321
HSF4 RNF207 IRX2-DT IRX2 BCL7C REXO1 RAB13 AURKB YDJC NHSL3 EFNA4 PPOX PTOV1-AS2 CRIP1 BCL11B BTBD19 H2AC16 AMH CDC37 ITGB7 VAT1 IQCN AP1S1 RAB3A UBC
ARHGAP45 RND2 USP21 PTMA RNF157-AS1 MIR5188 PROCA1 LINC01840 RARG RNF130 EXOC3L1 DNAAF3 TBC1D17 MT-ND3 MT-TG MIR7-2 MT-TR MT-ND4L ESRRA ISG15 MT-ND4 PPP1R14B C19orf25 PTMS OAZ1
DHDDS LINC03042 LSMEM2 HES4 TSSK4 ZNF3 MT-TH MT-TS2 MT-TL2 MIR4749 MT-ND5 MT-CO3 JSRP1 ARID5A TGIF2-RAB5IF TUSC2 PDE4A MIR762 SACK1E SOX13 RN7SL104P MT-ATP6 SLC35B2 CD248 MT-ATP8
MT-TK GEMIN7-AS1 TGIF2 NEUROG1 HEY2 DLGAP4-AS1 IPO4 FEZF1 LHX5 RN7SL499P BCL6 COX6A1 PPP1R37 LHX5-AS1 TEDC1 H4C1 MT-CO2 IFI35 RASSF1-AS1 IER5L TNNT1 MYMX MT-TD MT-TS1 PTOV1-AS1
DQX1 TENT5B MAF1 MIR5580 EVX1 PNKP HYAL2 AP1G2 FOXJ1 PIM2 E2F4 AKT1S1 NKX2-1-AS1 IFITM3 HSD17B1 GFY FZD2 ATG9B SLC35A2 MLF2 SEPTIN5 REX1BD MYCNOS EML2 MT-CO1
MT-TY GPT CYC1 GLI1 MT-TC INTS5 LINC01220 H3C12 MT-TN PTH2 PPFIA3 MT-TA H2AC17 F2RL1 PPP4C MT-ND6 MT-TW TONSL PFN1 PTOV1 MT-TE MT-CYB EML2-AS1 C19orf73 NDUFB10
FOXA3 APC2 JADE1 CACHD1 SPEN SLC4A2 H2BC17 IRF3 AHNAK ZNF579 ABCB8 CHMP4A MT-ND2 PRDM14 MT-TM MT-TQ LTBP4 SYMPK TM7SF2 MT-TI CDK5 GMPPA MYCN WDR74 RNU2-2
BCL2L12 MIR4530 MMP25 IRF2BPL NRARP H1-2 MIR330 H3C1 WDR90 B4GALT3 ENO3 HTRA2 WRAP53 B3GAT3 DVL3 NKX2-2 MT-ND1 TRADD ZFP36 NFKB2 HRC MT-TL1 AEN MIR5689 TP53
MIR1204 MTX1 DDIT4 FOXC1 NKX2-1 AUP1 SBF2 EPHB4 PLEKHG2 SALL2 MT-TT ZNF526 FBXL8 BICRA EPOR RMND5B MCOLN1 DEDD2 H4C7 MT-TP PLEKHG3 ASIC3 GANAB IGFLR1 SATB2
NEUROG2 MDP1 CRIPTO RASSF1 SOX9 SNORD22 LINC02086 MIR1179 ZMYND10-AS1 ZNF358 NKX2-2-AS1 CDKN1B ZNHIT2 LEMD2 H2AX THBS3 SPAG7 FBXL14 BABAM1 SNORD30 MNT PPP1R9B OSR2 PRMT1 LINC00324
PSENEN STK3 IGF2BP1 U2AF1L4 DDIT4-AS1 RN7SL215P MIR130A DHRS3 BEST4 IFITM1 USHBP1 PPP1R1B URAD SNORD28 CELSR2 ISL1 LRRN4CL WDR97 RN7SL2 MIR1244-1 SLC12A9 TBX6 STAC3 STAT3 ARRDC3-AS1
SNORD27 YIF1A LTO1 DNAJC22 GET3 REPIN1 FKBP2 SNORD26 SRCAP SLC33A2 SNORD25 TMEM151A EFNA2 SNHG1 ANKLE1 SLC3A2 CLP1 IFITM2 RPL27 TBX2-AS1 SHARPIN LINC02875 HOOK2 MT-RNR2 FZD7
PA2G4 NAA80 HYAL3 ARRDC3 ALDOA MT-TV LINC00887 IFRD2 PVT1 USP7 CIAO3 YPEL4 LRRC2 NXPH4 FOXCUT ZNF598 AP2M1 MYPOP NPW VAX2 GPRC5B TOR4A PPRC1 UFC1 ONECUT1
GPAA1 DNASE2 INHA RPL3L C1QL4 NOS3 SLC27A5 RNASE11 TRIR MAST1 CERCAM H3C7 SLC27A4 RN7SL836P MKNK2 LINC01629 INAFM1 MIR6864 OCEL1 SNORA48 TRPM4 LINC01843 RTBDN CD68 PAK1
PKNOX1 LIN37 MPDU1 SNORD10 SSBP4 TSFM FEZF1-AS1 SNORA67 MT-RNR1 PLEKHJ1 RPS15 MIR6865 DPF1 AKIRIN1 SLC25A22 ZMYND8 RN7SL272P MT-TF EIF4A1 RN7SL236P RPL18A HMBS PLEKHN1 SERTAD1 LIN7B
H2BC9 ZFHX4 COASY HYAL1 PTBP1 FOSL1 ABHD14A-ACY1 TMEM145 AGRN KLHL17 NODAL NLGN2 MZF1 PCBP1-AS1 FZD5 PCBP4 NAGLU POU2F1 UFSP1 JUP IGF2BP3 TMEM256 LINC01816 LINC01586 TMEM256-PLSCR3
C2CD2L SYT5 ZNF837 SF3A2 PLPPR2 MPV17L2 SNORA68 PANO1 CRIP2 RTKN TMEM143 NOC2L CLYBL-AS1 IFITM5 RPS5 TRIP10 MIR4754 H1-1 KMT2B TONSL-AS1 SYNGR4 ZNF771 USP44 MRPL49 TSC22D4
RHOC MIR612 PLEC SPINT2 ELMO3 GPR108 EVX1-AS MIR183 TRIAP1 GTF2I GATC ZMYND10 ZFHX4-AS1 GDF11 CCDC194 FAU STX5 LTBR MIR96 DAZL H2BC6 CHD7 MIR6847 RIN1 MIR6789
ACY1 PERM1 ABHD14B MIR6791 LINC01836 LRMDA LMTK3 EID2B RNU7-26P CD63 NR4A2 ARMC12 REEP6 PCSK4 NUTF2 ABHD14A RN7SL356P ID2 LAG3 ID2-AS1 MEIS3 YPEL3 SPEM1 MCRIP2 RNU1-22P
RNU6-570P PRDM13 AP5S1 HNRNPF KLF1 ARID2 SCNN1A MRPL58 GPC6 MIR6794 MIR6893 METTL26 HMGA1 ENTPD2 HMX1 OBSL1 EXOSC4 NEAT1 FGF11 BTBD2 RAD23A KCTD2 AXIN2 TRMT112 CENPT
PRDX5 FRAT1 NRSN2 SARS1 C10orf95-AS1 UTP11 CDC42EP4 ZGRF1 GATA2-AS1 PRKCG ARX LARP7 SCRT1 OGA KCNIP2-AS1 RNU6-362P THAP11 RPS27 SAPCD2 JAK3 NHP2 PNPLA6 TLCD3B TMEM102 ZNF688
TRNP1 C1QTNF5 AFF1 FRAT2 SEPTIN1 INHBE LDB1 BEND3 MRPL44 PIP5K1C WDFY1 LINC01569 KDM2B MIR6870 VSIG2 FLYWCH2 CYB561D2 MIR200CHG TNPO2 DAZAP1 DGKZ NDUFS7 FLNB SPEM2 ETV5
RNF26 NRSN2-AS1 RAB6A MRPL20 BST2 BISPR MVB12A TIMM17B NPRL2 RN7SL219P P3H4 EIF1 MIR4750 MIR1181 GSC MARS1 COBL HOMEZ MIR328 FKBP10 PBXIP1 PQBP1 ADAM15 CYP26A1 MLN
MIR5088 TBX2 PDLIM2 BCL2L2 CDC25C MINCR DEPP1 LINC02288 PIM3 SAMD14 CIMAP1D SOX4 RNU1-101P SGCA FBXO6 LINC01960 PPP1R3E AAAS RN7SL3 GAMT NFKBIE GCDH FSCN1 SNORD3J ARMC5
ZNF764 LZTS1-AS1 MIR200C PPM1J MIR4674 RN7SL657P RN7SL811P BCL2L2-PABPN1 NALT1 SHKBP1 CORO6 BRMS1 ZNRD2-DT ZNRD2 RCC2 SFXN3 SLC25A11 C10orf95 PDZD7 MYADM SNORA80C MIR1227 RN7SL76P CEND1 FGFR3
NDUFV1 MIR6515 OSTM1-AS1 CREB3L1 NDUFV1-DT NOTCH1 CNOT12 FAM89B SNORD2 RNF167 TJP3 NEMF FOXL1 PDE4C GATA2 DPM3 KAZALD1 EIF4A2 CACNG8 CALR CYTH2 RFX4 ZNF696 GPR153 PAQR4
SOX15 SPRY4-AS1 NDUFS2 MIR141 GADD45GIP1 MIR9-1 MIR1248 SNORA81 PBX1 NYAP1 TGFB1I1 SNORA63 STX16-NPEPL1 PGP SNORA4 SPRY4 E4F1 STX16 MAZ MIR9-1HG DLL4 N4BP3 LNCNEF FCHO1 MIR182
ABALON MIR935 B4GALNT4 RNU6-1043P SOCS2-AS1 MRPL48 H4C9 MIR6821 LZTS3 CHRNB1 IRS1 CD9 DUSP6 DCST1-AS1 FOXO3 NEURL4 RNU5E-6P CAVIN1 SNORD96A FKBP5 STX2 PRDX1 NPDC1 CTBP2 ODAD1
MIR135B VPS28 VEGFB DPM2 RN7SL652P VCAN CYP26C1 NRN1 LEFTY1 PGGHG LINC02489 FOXD2 FOXC2-AS1 TFAP2B EMP3 MLX SPACA4 SNORD95 TMEM250 DEDD NECTIN2 SNORD38A FAAP20 FOXC2 MIR6835
MFRP CCNL2 TAF6L GIPR GLI3 EHBP1L1 B4GAT1 BRICD5 LYSMD1 FAM174B PEAK3 H2AC11 DPAGT1 YWHAZ ADAMTS4 WFIKKN1 CTDSP1 MIR548H2 MRPS7 APOLD1 TFE3 VPS11 ZFP36L2 DHH H2BC11
SLC5A5 RNA5SP473 GGA3 UBA52 RN7SL121P HSPB6 MNX1 L1TD1 FEV RECQL4 MNX1-AS1 RN7SL573P TUBB4B ZNF629 PROSER3 BCL2L1 ACHE RN7SL750P TREX1 LRRC14 FOXD2-AS1 TJP2 SYT7 SOX21 MIR4688
ZNF497 RCN3 FUS MIR23A GNG3 RNU1-75P LRP1 HNRNPR LINC01143 SOX3 MIR27A PIP5KL1 SOX21-AS1 MIR24-2 LTBP3 FARSA SLC50A1 MIR5692B SMAD3 DRAP1 CCDC120 C11orf68 PRRT2 DDN-AS1 NDUFS3
CYSRT1 SLC43A1 B3GNT9 PTPMT1 SNORD46 PGS1 FHL3 CELF1 MIR1303 KCNK6 SOCS2 NR4A1 SYCE2 CNIH2 NANOS3 ACTN4 LBX1-AS1 TOB2 PLSCR3 ZNF423 RASIP1 YIF1B CLUH MIR5695 TRAPPC9
LBX1 SALL1 SPSB2 PLEKHH3

Transcription factor: POU5F1 (POU class 5 homeobox 1)
